Simian immunodeficiency virus - mac K6W: curated Gene Ontology annotations
Source: UniProt-GOA
Evidence codes: IDA direct assay; ISS sequence or structural similarity

protein-macromolecule adaptor activity (molecular function, GO:0030674)
- vpx (Protein Vpx): enables, IDA (has input UniProtKB:Q9Y4B6; has input UniProtKB:Q9UK61; part of ubiquitin-dependent protein catabolic process via the C-end degron rule pathway; part of symbiont-mediated activation of host transcription) PMID:29891865; enables, IDA (has input UniProtKB:Q9Y4B6; has input UniProtKB:Q9UK61; part of ubiquitin-dependent protein catabolic process via the C-end degron rule pathway; part of symbiont-mediated activation of host transcription) PMID:30297740

host cell nucleus (cellular component, GO:0042025)
- vpx: located in, ISS

symbiont-mediated activation of host transcription (biological process, GO:1990216)
- vpx: involved in, IDA PMID:29891865; involved in, IDA PMID:30297740

ubiquitin-dependent protein catabolic process via the C-end degron rule pathway (biological process, GO:0140627)
- vpx: involved in, IDA PMID:29891865; involved in, IDA PMID:30297740
